Organism: Homo sapiens
Source: Harmonizome dataset Biocarta Pathways
Set type: pathway
Association: protein-pathway associations from curated pathways
Measurement: association by literature curation

Genes (23):
BAX, PRKAR2A, PRKAR1A, YWHAH, KITLG, BCL2L1, CSF2RB, IGF1, IL3RA, KIT, AKT1, PIK3CA, PRKAR2B, ADCY1, PRKACG, PRKAR1B, IL3, PIK3R1, PDPK1, BCL2, BAD, IGF1R, PRKACB

Set: regulation of bad phosphorylation
Link: http://cgap.nci.nih.gov/Pathways/BioCarta/h_badPathway
